Transcription factor: Smarca4 (SWI/SNF related, matrix associated, actin dependent regulator of chromatin, subfamily a, member 4) (part 3 of 5)
Species: Mus musculus
Database: TFLink, small- and large-scale evidence

Targets, continued:
Hsdl1 Hsdl2 Hsf1 Hsf2 Hsf2bp Hsf3 Hsf4 Hsf5 Hsh2d Hsp90aa1 Hsp90ab1 Hsp90b1 Hspa12a Hspa12b Hspa13 Hspa14 Hspa1a Hspa1b Hspa1l Hspa2 Hspa4 Hspa4l Hspa5 Hspa8 Hspa9
Hspb1 Hspb2 Hspb6 Hspb7 Hspb8 Hspb9 Hspbap1 Hspbp1 Hspd1 Hspe1 Hspg2 Hsph1 Htatip2 Htatsf1 Htr1a Htr1b Htr1d Htr1f Htr2a Htr2b Htr3a Htr4 Htr5a Htr5b Htr6
Htr7 Htra1 Htra2 Htra3 Htra4 Hunk Hus1 Huwe1 Hvcn1 Hyal1 Hyal2 Hyal3 Hyal4 Hyal6 Hycc1 Hycc2 Hydin Hyi Hykk Hyls1 Hyou1 Hypk I0C0044D17Rik Iah1 Iapp
Iars1 Iars2 Iba57 Ibtk Ica1 Ica1l Icam1 Icam2 Icam4 Icam5 Ice1 Ice2 Icmt Icos Icosl Id1 Id2 Id3 Id4 Ide Idh1 Idh2 Idh3a Idh3b Idh3g
Idi1 Idnk Ido1 Ido2 Ids Idua Ier2 Ier3 Ier3ip1 Ier5 Ier5l Iffo1 Iffo2 Ifi203 Ifi204 Ifi205 Ifi206 Ifi209 Ifi211 Ifi27 Ifi27l2a Ifi27l2b Ifi30 Ifi35 Ifi44
Ifi44l Ifi47 Ifih1 Ifit1 Ifit1bl1 Ifit1bl2 Ifit2 Ifit3b Ifitm1 Ifitm10 Ifitm2 Ifitm3 Ifitm5 Ifitm6 Ifitm7 Ifna1 Ifna12 Ifna4 Ifnar1 Ifnar2 Ifnb1 Ifng Ifngr1 Ifngr2 Ifnk
Ifnlr1 Ifnz Ifrd1 Ifrd2 Ift122 Ift140 Ift172 Ift20 Ift22 Ift25 Ift27 Ift38 Ift43 Ift46 Ift52 Ift54 Ift56 Ift57 Ift70a1 Ift70a2 Ift70b Ift74 Ift80 Ift81 Ift88
Iftap Igbp1 Igdcc3 Igdcc4 Igf1 Igf1r Igf2 Igf2bp1 Igf2bp2 Igf2bp3 Igf2r Igfals Igfbp1 Igfbp2 Igfbp3 Igfbp4 Igfbp5 Igfbp6 Igfbp7 Igfbpl1 Igfn1 Ighg1 Ighg2b Ighg3 Ighj1
Ighj2 Ighj4 Ighmbp2 Ighv1-12 Ighv1-42 Ighv1-52 Ighv1-53 Ighv1-54 Ighv1-55 Ighv1-58 Ighv1-61 Ighv1-62-3 Ighv1-67 Ighv1-69 Ighv1-71 Ighv1-74 Ighv2-4 Ighv4-1 Ighv5-8 Ighv8-12 Ighv8-2 Ighv8-5 Ighv8-9 Ighv9-4 Igkv1-122
Igkv12-89 Igkv19-93 Igkv8-27 Iglc2 Iglj2 Igll1 Iglon5 Iglv3 Igsf1 Igsf10 Igsf11 Igsf21 Igsf23 Igsf3 Igsf5 Igsf6 Igsf8 Igsf9 Igsf9b Igtp Ihh Iigp1c Ik Ikbip Ikbkb
Ikbke Ikbkg Ikzf2 Ikzf3 Ikzf4 Ikzf5 Il10ra Il10rb Il11 Il11ra1 Il12a Il12b Il12rb1 Il12rb2 Il13 Il15 Il15ra Il16 Il17b Il17c Il17d Il17f Il17ra Il17rb Il17rc
Il17rd Il17re Il18r1 Il18rap Il1a Il1b Il1f10 Il1f9 Il1r1 Il1r2 Il1rap Il1rapl1 Il1rapl2 Il1rl1 Il1rl2 Il1rn Il2 Il20ra Il20rb Il21 Il21r Il22ra1 Il23a Il24 Il27
Il27ra Il2ra Il2rb Il2rg Il3 Il31 Il31ra Il33 Il34 Il36a Il3ra Il4 Il4i1 Il4ra Il5ra Il6 Il6ra Il6st Il7 Il7r Il9 Il9r Ildr1 Ildr2 Ilf2
Ilf3 Ilk Ilkap Ilrun Immp1l Immp2l Immt Imp3 Imp4 Impa1 Impa2 Impact Impdh1 Impdh2 Impg1 Impg2 Ina Inafm1 Inafm2 Inava Inca1 Incenp Inf2 Ing1 Ing2
Ing3 Ing4 Ing5 Inha Inhba Inhbb Inhbc Inhbe Inhca Inip Inka1 Inka2 Inmt Ino80 Ino80b Ino80c Ino80d Ino80e Inpp1 Inpp4a Inpp4b Inpp5a Inpp5b Inpp5d Inpp5e
Inpp5f Inpp5j Inpp5k Inppl1 Ins2 Insc Insig1 Insig2 Insl3 Insl6 Insm1 Insm2 Insr Insrr Insyn1 Insyn2a Insyn2b Ints1 Ints10 Ints11 Ints12 Ints13 Ints14 Ints2 Ints3
Ints4 Ints5 Ints6 Ints6l Ints7 Ints8 Ints9 Intu Invs Ip6k1 Ip6k2 Ip6k3 Ipcef1 Ipmk Ipo11 Ipo13 Ipo4 Ipo5 Ipo7 Ipo8 Ipo9 Ipp Ippk Iqank1 Iqcb1
Iqcc Iqce Iqcf1 Iqcf3 Iqcf5 Iqcg Iqch Iqcj Iqck Iqgap1 Iqgap2 Iqgap3 Iqschfp Iqsec1 Iqsec2 Iqsec3 Iqub Irag1 Irag2 Irak1 Irak1bp1 Irak2 Irak3 Irak4 Ireb2
Irf1 Irf2 Irf2bp1 Irf2bp2 Irf2bpl Irf3 Irf4 Irf5 Irf6 Irf7 Irf8 Irf9 Irgc Irgm1 Irgm2 Irgq Irs1 Irs2 Irs3 Irs4 Irx1 Irx2 Irx3 Irx4 Irx5
Irx6 Isca1 Isca2 Iscu Isg15 Isg20 Isg20l2 Isl1 Isl2 Islr Islr2 Ism1 Ism2 Isoc1 Isoc2a Isoc2b Ist1 Isx Isy1 Isyna1 Itch Itfg1 Itfg2 Itga1 Itga10
Itga11 Itga2 Itga2b Itga3 Itga4 Itga5 Itga6 Itga7 Itga8 Itga9 Itgae Itgal Itgam Itgav Itgax Itgb1 Itgb1bp1 Itgb1bp2 Itgb2 Itgb2l Itgb3 Itgb3bp Itgb4 Itgb5 Itgb6
Itgb7 Itgb8 Itgbl1 Itih1 Itih2 Itih3 Itih4 Itih5 Itk Itln1 Itm2a Itm2b Itm2c Itpa Itpk1 Itpka Itpkb Itpkc Itpr1 Itpr2 Itpr3 Itprid1 Itprid2 Itprip Itpripl1
Itpripl2 Itsn1 Itsn2 Ivd Ivl Ivns1abp Iws1 Izumo1 Izumo1r Izumo2 Izumo4 Jade1 Jade2 Jade3 Jag1 Jag2 Jagn1 Jak1 Jak2 Jak3 Jakmip1 Jakmip2 Jakmip3 Jam2 Jam3
Jaml Jarid2 Jazf1 Jdp2 Jhy Jkamp Jmjd1c Jmjd4 Jmjd6 Jmjd7 Jmjd8 Jmy Josd1 Josd2 Jph1 Jph2 Jph3 Jph4 Jpt1 Jpt2 Jrk Jrkl Jsrp1 Jtb Jun
Junb Jund Jup Kalrn Kank1 Kank2 Kank3 Kank4 Kansl1 Kansl1l Kansl2 Kansl3 Kantr Kars1 Kash5 Kat14 Kat2a Kat2b Kat5 Kat6a Kat6b Kat7 Kat8 Katna1 Katnal1
Katnal2 Katnb1 Katnbl1 Katnip Kazald1 Kazn Kbtbd11 Kbtbd12 Kbtbd13 Kbtbd2 Kbtbd3 Kbtbd4 Kbtbd6 Kbtbd7 Kbtbd8 Kcmf1 Kcna10 Kcna2 Kcna3 Kcna4 Kcna5 Kcna6 Kcna7 Kcnab1 Kcnab2
Kcnab3 Kcnb1 Kcnb2 Kcnc1 Kcnc2 Kcnc3 Kcnc4 Kcnd1 Kcnd2 Kcnd3 Kcne1 Kcne2 Kcne3 Kcne5 Kcnf1 Kcng1 Kcng2 Kcng3 Kcng4 Kcnh1 Kcnh2 Kcnh3 Kcnh4 Kcnh5 Kcnh6
Kcnh7 Kcnh8 Kcnip1 Kcnip2 Kcnip3 Kcnip4 Kcnj10 Kcnj11 Kcnj12 Kcnj13 Kcnj15 Kcnj16 Kcnj2 Kcnj3 Kcnj4 Kcnj5 Kcnj6 Kcnj8 Kcnj9 Kcnk1 Kcnk10 Kcnk12 Kcnk13 Kcnk15 Kcnk16
Kcnk18 Kcnk2 Kcnk3 Kcnk4 Kcnk5 Kcnk6 Kcnk7 Kcnk9 Kcnma1 Kcnmb2 Kcnmb4 Kcnn1 Kcnn2 Kcnn3 Kcnn4 Kcnq1 Kcnq2 Kcnq3 Kcnq4 Kcnq5 Kcnrg Kcns1 Kcns2 Kcns3 Kcnt1
Kcnt2 Kcnu1 Kcnv1 Kcnv2 Kcp Kctd1 Kctd10 Kctd11 Kctd12 Kctd13 Kctd14 Kctd15 Kctd17 Kctd18 Kctd19 Kctd2 Kctd20 Kctd21 Kctd3 Kctd4 Kctd5 Kctd6 Kctd7 Kctd8 Kctd9
Kdelr1 Kdelr2 Kdelr3 Kdf1 Kdg4 Kdm1a Kdm1b Kdm2b Kdm3a Kdm3b Kdm4a Kdm4b Kdm4c Kdm4d Kdm5a Kdm5b Kdm5c Kdm6a Kdm6b Kdm7a Kdm8 Kdr Kdsr Keap1 Kel
Khdc3 Khdc4 Khdrbs1 Khdrbs2 Khdrbs3 Khk Khnyn Khsrp Kiaa0100 Kiaa0895 Kiaa1522 Kidins220 Kif11 Kif12 Kif13a Kif13b Kif14 Kif15 Kif16b Kif17 Kif18a Kif18b Kif19a Kif19b Kif1a
Kif1b Kif1c Kif20a Kif20b Kif21a Kif21b Kif22 Kif23 Kif24 Kif26a Kif26b Kif28 Kif2a Kif2b Kif2c Kif3a Kif3b Kif3c Kif4 Kif5a Kif5b Kif5c Kif6 Kif7 Kif9
Kifap3 Kifbp Kifc1 Kifc2 Kifc3 Kifc5b Kin Kirrel1 Kirrel2 Kirrel3 Kiss1 Kiss1r Kit Kitl Kiz Kl Klb Klc1 Klc2 Klc3 Klc4 Klf10 Klf11 Klf13 Klf15
Klf16 Klf2 Klf3 Klf4 Klf5 Klf7 Klf8 Klf9 Klhdc1 Klhdc10 Klhdc2 Klhdc3 Klhdc4 Klhdc7a Klhdc8a Klhdc8b Klhdc9 Klhl10 Klhl11 Klhl12 Klhl13 Klhl14 Klhl15 Klhl17 Klhl18
Klhl2 Klhl20 Klhl21 Klhl22 Klhl23 Klhl24 Klhl25 Klhl26 Klhl28 Klhl29 Klhl3 Klhl30 Klhl32 Klhl33 Klhl34 Klhl35 Klhl36 Klhl40 Klhl41 Klhl42 Klhl5 Klhl6 Klhl7 Klhl8 Klhl9
Klk1 Klk10 Klk13 Klk1b11 Klk1b16 Klk1b21 Klk1b26 Klk1b27 Klk6 Klk8 Klk9 Klra17 Klra2 Klra5 Klra8 Klrb1b Klrb1c Klrb1f Klrc2 Klrd1 Klrg2 Klrk1 Kmo Kmt2a Kmt2b
Kmt2d Kmt2e Kmt5a Kmt5b Kmt5c Kncn Kndc1 Knl1 Knop1 Knstrn Kntc1 Kplce Kpna1 Kpna2 Kpna3 Kpna4 Kpna6 Kpna7 Kpnb1 Kptn Krabd3 Kras Krcc1 Kremen1 Kremen2
Kri1 Krit1 Krr1 Krt12 Krt13 Krt14 Krt15 Krt16 Krt17 Krt18 Krt19 Krt2 Krt23 Krt25 Krt27 Krt28 Krt33a Krt33b Krt39 Krt4 Krt40 Krt42 Krt6a Krt7 Krt71
Krt72 Krt74 Krt78 Krt8 Krt80 Krt81 Krt82 Krt83 Krt84 Krt86 Krt87 Krt9 Krtap1-5 Krtap10-21 Krtap10-29 Krtap10-31 Krtap10-33 Krtap10-34 Krtap12-1 Krtap12-21 Krtap13-20 Krtap14 Krtap17-1 Krtap2-22 Krtap29-1
Krtap4-13 Krtap4-24 Krtap4-25 Krtap4-7 Krtap5-21 Krtap5-4 Krtcap2 Krtcap3 Krtdap Ksr1 Ksr2 Ktn1 Kxd1 Ky Kyat1 Kyat3 Kynu L1cam L1td1 L2hgdh L3hypdh L3mbtl1 L3mbtl2 L3mbtl3 L3mbtl4
Lacc1 Lactb Lactb2 Lactbl1 Lad1 Lag3 Lage3 Lair1 Lama1 Lama2 Lama3 Lama4 Lama5 Lamb1 Lamb2 Lamb3 Lamc1 Lamc2 Lamc3 Lamp1 Lamp2 Lamp5 Lamtor1 Lamtor2 Lamtor3
Lamtor4 Lamtor5 Lancl1 Lancl2 Lancl3 Lao1 Lap3 Laptm4a Laptm4b Laptm5 Large1 Large2 Larp1 Larp1b Larp4 Larp4b Larp6 Larp7 Lars1 Lars2 Las1l Lasp1 Lat Lat2 Lats1
Lats2 Lax1 Layn Lbh Lbhd1 Lbhd2 Lbp Lbr Lbx1 Lbx2 Lca5 Lca5l Lcat Lce1g Lck Lclat1 Lcmt1 Lcmt2 Lcn12 Lcn2 Lcn3 Lcn5 Lcn9 Lcor Lcorl
Lcp1 Lcp2 Lct Lctl Ldaf1 Ldah Ldb1 Ldb2 Ldb3 Ldha Ldhb Ldhc Ldhd Ldlr Ldlrad2 Ldlrad3 Ldlrad4 Ldlrap1 Leap2 Lef1 Lefty1 Lefty2 Leg1 Lekr1 Lemd1
Lemd2 Lemd3 Lenep Leng1 Leng8 Leng9 Leo1 Lep Lepr Leprot Leprotl1 Letm1 Letm2 Letmd1 Lfng Lgals1 Lgals12 Lgals2 Lgals3 Lgals3bp Lgals4 Lgals7 Lgals8 Lgals9 Lgalsl
Lgi1 Lgi2 Lgi3 Lgi4 Lgmn Lgr4 Lgr5 Lgr6 Lhb Lhcgr Lhfpl1 Lhfpl2 Lhfpl3 Lhfpl4 Lhfpl5 Lhfpl6 Lhfpl7 Lhpp Lhx1 Lhx2 Lhx3 Lhx4 Lhx5 Lhx6 Lhx8
Lhx9 Lias Liat1 Lif Lifr Lig1 Lig3 Lig4 Lilra6 Lilrb4a Lilrb4b Lim2 Lima1 Limch1 Limd1 Limd2 Lime1 Limk1 Limk2 Lims1 Lims2 Lin28a Lin28b Lin37 Lin52
Lin54 Lin7a Lin7b Lin7c Lin9 Lingo1 Lingo2 Lingo3 Lins1 Lipa Lipe Lipg Liph Lipn Lipt1 Lipt2 Litaf Litafd Lix1 Lix1l Llgl1 Llgl2 Llph Lman1 Lman1l
Lman2 Lman2l Lmbr1 Lmbr1l Lmbrd1 Lmbrd2 Lmcd1 Lmf1 Lmf2 Lmln Lmna Lmnb1 Lmnb2 Lmntd1 Lmntd2 Lmo1 Lmo2 Lmo3 Lmo4 Lmo7 Lmod1 Lmod2 Lmod3 Lmtk2 Lmtk3
Lmx1a Lnpep Lnpk Lnx1 Lnx2 Lonp1 Lonp2 Lonrf1 Lonrf2 Lonrf3 Lox Loxhd1 Loxl1 Loxl3 Loxl4 Lpar1 Lpar2 Lpar3 Lpar5 Lpar6 Lpcat1 Lpcat2 Lpcat3 Lpcat4 Lpgat1
Lpin1 Lpin2 Lpin3 Lpl Lpo Lpp Lpxn Lrat Lratd1 Lratd2 Lrba Lrch1 Lrch3 Lrch4 Lrcol1 Lrfn1 Lrfn2 Lrfn3 Lrfn4 Lrfn5 Lrg1 Lrguk Lrif1 Lrig1 Lrig2
Lrig3 Lrit1 Lrmda Lrp1 Lrp10 Lrp11 Lrp12 Lrp1b Lrp2 Lrp2bp Lrp3 Lrp4 Lrp5 Lrp6 Lrp8 Lrpap1 Lrpprc Lrr1 Lrrc1 Lrrc10 Lrrc10b Lrrc14 Lrrc14b Lrrc15 Lrrc18
Lrrc2 Lrrc20 Lrrc23 Lrrc24 Lrrc25 Lrrc26 Lrrc27 Lrrc28 Lrrc3 Lrrc32 Lrrc34 Lrrc36 Lrrc38 Lrrc3b Lrrc3c Lrrc4 Lrrc40 Lrrc41 Lrrc42 Lrrc43 Lrrc45 Lrrc46 Lrrc47 Lrrc49 Lrrc4b
Lrrc4c Lrrc51 Lrrc52 Lrrc56 Lrrc57 Lrrc58 Lrrc59 Lrrc61 Lrrc63 Lrrc66 Lrrc7 Lrrc71 Lrrc72 Lrrc73 Lrrc74b Lrrc75a Lrrc75b Lrrc78 Lrrc8a Lrrc8b Lrrc8c Lrrc8d Lrrc8e Lrrc9 Lrrcc1
Lrrd1 Lrrfip1 Lrrfip2 Lrriq1 Lrriq3 Lrriq4 Lrrk1 Lrrk2 Lrrn1 Lrrn2 Lrrn3 Lrrn4 Lrrn4cl Lrrtm1 Lrrtm3 Lrrtm4 Lrsam1 Lrtm1 Lrtm2 Lrwd1 Lsamp Lsg1 Lsm1 Lsm10 Lsm11
Lsm12 Lsm14a Lsm14b Lsm2 Lsm3 Lsm4 Lsm5 Lsm6 Lsm7 Lsm8 Lsmem1 Lsp1 Lsr Lss Lst1 Lta Lta4h Ltb Ltb4r1 Ltb4r2 Ltbp1 Ltbp2 Ltbp4 Ltbr Ltc4s
Ltf Ltk Ltn1 LTO1 Ltv1 Luc7l Luc7l2 Luc7l3 Lurap1 Lurap1l Luzp1 Luzp2 Lvrn Lxn Ly6c1 Ly6c2 Ly6d Ly6e Ly6f Ly6g Ly6g5b Ly6g5c Ly6g6c Ly6g6d Ly6g6e
Ly6h Ly6k Ly6l Ly75 Ly86 Ly9 Ly96 Lyar Lyg1 Lyl1 Lyn Lynx1 Lypd1 Lypd10 Lypd2 Lypd3 Lypd4 Lypd6 Lypd6b Lypd8 Lypd9 Lypla1 Lypla2 Lyplal1 Lyrm1
Lyrm2 Lyrm4 Lyrm7 Lyrm9 Lyset Lysmd1 Lysmd2 Lysmd3 Lysmd4 Lyve1 Lyz2 Lyzl1 Lyzl4 Lyzl6 Lzic Lztfl1 Lztr1 Lzts1 Lzts2 Lzts3 M1ap M6pr Mab21l1 Mab21l2 Mab21l3
Mab21l4 Macf1 Macir Maco1 Macrod1 Macrod2 Macroh2a1 Macroh2a2 Mad1l1 Mad2l1 Mad2l1bp Mad2l2 Madcam1 Madd Maea Maf Maf1 Mafa Mafb Maff Mafg Mafk Mag Mageb16 Mageb3
Magec2 Maged1 Maged2 Mageh1 Magel2 Magi1 Magi2 Magi3 Magix Magoh Magohb Magt1 Maip1 Majin Mak Mak16 Mal Mal2 Mall Malsu1 Malt1 Mamdc2 Mamdc4 Maml1 Maml2
Maml3 Mamld1 Mamstr Man1a Man1a2 Man1b1 Man1c1 Man2a1 Man2a2 Man2b1 Man2b2 Man2c1 Manba Manbal Manea Maneal Manf Mansc1 Maoa Maob Map10 Map1a Map1b Map1lc3a Map1lc3b
Map1s Map2 Map2k1 Map2k2 Map2k3 Map2k4 Map2k5 Map2k6 Map2k7 Map3k1 Map3k10 Map3k11 Map3k12 Map3k14 Map3k15 Map3k19 Map3k2 Map3k20 Map3k21 Map3k3 Map3k4 Map3k5 Map3k6 Map3k7 Map3k7cl
Map3k8 Map3k9 Map4 Map4k1 Map4k2 Map4k3 Map4k4 Map4k5 Map6 Map6d1 Map7 Map7d1 Map7d2 Map7d3 Map9 Mapda Mapk1 Mapk10 Mapk11 Mapk12 Mapk13 Mapk14 Mapk15 Mapk1ip1 Mapk1ip1l
Mapk3 Mapk4 Mapk6 Mapk7 Mapk8 Mapk8ip1 Mapk8ip2 Mapk8ip3 Mapk9 Mapkap1 Mapkapk2 Mapkapk3 Mapkapk5 Mapkbp1 Mapre1 Mapre2 Mapre3 Mapt Marchf1 Marchf10 Marchf11 Marchf2 Marchf3 Marchf4 Marchf5
Marchf6 Marchf7 Marchf8 Marchf9 Marcks Marcksl1 Marco Marf1 Mark1 Mark2 Mark3 Mark4 Mars1 Mars2 Marveld1 Marveld2 Marveld3 Mas1 Maskbp3 Masp1 Masp2 Mast1 Mast2 Mast3 Mast4
Mastl Mat2a Mat2b Matcap1 Matk Matn1 Matn2 Matn3 Matn4 Matr3 Mau2 Mavs Max Mb Mb21d2 Mbd2 Mbd3 Mbd4 Mbd5 Mbd6 Mbip Mblac1 Mblac2 Mbnl1 Mbnl2
Mbnl3 Mboat1 Mboat2 Mboat7 Mbp Mbtd1 Mbtps1 Mbtps2 Mc1r Mc3r Mc4r Mc5r Mcam Mcat Mcc Mccc1 Mccc2 Mcee Mcemp1 Mcf2 Mcf2l Mcfd2 Mchr1 Mcidas Mcl1
Mcm10 Mcm2 Mcm3 Mcm3ap Mcm4 Mcm6 Mcm7 Mcm8 Mcm9 Mcmbp Mcmdc2 Mcoln1 Mcoln2 Mcoln3 Mcph1 Mcpt8 Mcrip1 Mcrip2 Mcrs1 Mctp1 Mctp2 Mcts1 Mcts2 Mcu Mcub
Mcur1 Mdc1 Mdfi Mdfic Mdga1 Mdga2 Mdh1 Mdh1b Mdh2 Mdk Mdm2 Mdm4 Mdn1 Mdp1 Me1 Me2 Me3 Mea1 Meaf6 Meak7 Mecom Mecp2 Mecr Med1 Med10
Med11 Med12 Med12l Med13 Med13l Med14 Med15 Med16 Med17 Med18 Med19 Med20 Med21 Med22 Med24 Med25 Med26 Med27 Med28 Med29 Med30 Med31 Med4 Med6 Med7
Med8 Med9 Medag Mef2a Mef2b Mef2c Mef2d Mefv Megf10 Megf11 Megf6 Megf8 Megf9 Mei1 Mei4 Meig1 Meikin Meiob Meioc Meiosin Meis1 Meis2 Meis3 Melk Meltf
Memo1 Men1 Meox1 Meox2 Mep1a Mepce Mertk Mesd Mest Met Metap1 Metap1d Metap2 Metrn Metrnl Mettl1 Mettl13 Mettl14 Mettl15 Mettl16 Mettl17 Mettl18 Mettl2 Mettl21a Mettl21c
Mettl21e Mettl22 Mettl23 Mettl24 Mettl25 Mettl25b Mettl26 Mettl27 Mettl28 Mettl3 Mettl4 Mettl5 Mettl6 Mettl8 Mettl9 Mex3a Mex3b Mex3c Mex3d Mfap1a Mfap1b Mfap2 Mfap3 Mfap3l Mfap4
Mfap5 Mff Mfge8 Mfhas1 Mfn1 Mfn2 Mfng Mfrp Mfsd1 Mfsd11 Mfsd12 Mfsd2a Mfsd2b Mfsd6 Mfsd6l Mfsd8 Mga Mgam Mgarp Mgat1 Mgat2 Mgat3 Mgat4a Mgat4b Mgat4c
Mgat4e Mgat4f Mgat5 Mgat5b Mgl2 Mgll Mgme1 Mgmt Mgp Mgrn1 Mgst1 Mgst2 Mgst3 Mia2 Mia3 Mib1 Mib2 Mical1 Mical2 Mical3 Micall1 Micall2 Micos10 Micos13 Micu1
Micu2 Micu3 Mid1 Mid1ip1 Mid2 Mideas Midn Mief1 Mief2 Mien1 Mier1 Mier2 Mier3 Mif Mif4gd Miga1 Miga2 Miip Milr1 Mims1 Mims2 Minar1 Minar2 Mindy1 Mindy2
Mindy3 Mindy4 Mink1 Minpp1 Mios Mip Mipep Mipol1 Mis12 Mis18a Mis18bp1 Misfa Misp Misp3 Mitd1 Mitf Mix23 Mixl1 Mki67 Mkks Mkln1 Mknk1 Mknk2 Mkrn1 Mkrn2
Mkrn3 Mks1 Mkx Mlana Mlc1 Mlec Mlf1 Mlf2 Mlh1 Mlh3 Mlip Mlkl Mllt1 Mllt10 Mllt11 Mllt3 Mllt6 Mlph Mlst8 Mlx Mlxip Mlxipl Mlycd Mmaa Mmab
Mmachc Mmadhc Mmd Mmd2 Mme Mmel1 Mmgt2 Mmp11 Mmp12 Mmp13 Mmp14 Mmp15 Mmp16 Mmp17 Mmp19 Mmp2 Mmp21 Mmp23 Mmp24 Mmp25 Mmp28 Mmp3 Mmp7 Mmp8 Mmp9
Mmrn2 Mms19 Mms22l Mmut Mn1 Mnat1 Mnd1 Mndal Mnmip1 Mns1 Mnt Mnx1 Moap1 Mob1a Mob1b Mob2 Mob3a Mob3b Mob3c Mob4 Mobp Mocos Mocs1 Mocs2 Mocs3
Mog Mogat1 Mogat2 Mogs Mok Mon1a Mon1b Mon2 Morc1 Morc2a Morc2b Morc3 Morc4 Morf4l1 Morf4l2 Morn1 Morn2 Morn3 Morn4 Morn5 Mosmo Mospd1 Mospd2 Mospd3 Mov10
Mov10l1 Moxd1 Mpc1 Mpc2 Mpdu1 Mpdz Mpg Mphosph10 Mphosph6 Mphosph8 Mphosph9 Mpi Mpig6b Mplkip Mpnd Mpo Mpp1 Mpp2 Mpp3 Mpp4 Mpp7 Mppe1 Mpped1 Mpped2 Mprip
Mpst Mpv17 Mpv17l Mpv17l2 Mpz Mpzl1 Mpzl2 Mpzl3 Mr1 Mrap Mrap2 Mras Mrc1 Mrc2 Mre11a Mreg Mrfap1 Mrgbp Mrgpra6 Mrgpra9 Mrgprb2 Mrgprb3 Mrgpre Mrgprf Mri1
Mrln Mrm1 Mrm2 Mrm3 Mrnip Mro Mroh1 Mroh2a Mroh3 Mroh4 Mroh5 Mroh6 Mroh7 Mroh8 Mrpl1 Mrpl10 Mrpl11 Mrpl12 Mrpl13 Mrpl14 Mrpl15 Mrpl16 Mrpl17 Mrpl18 Mrpl19
Mrpl2 Mrpl20 Mrpl21 Mrpl22 Mrpl23 Mrpl24 Mrpl27 Mrpl28 Mrpl3 Mrpl30 Mrpl32 Mrpl33 Mrpl34 Mrpl35 Mrpl36 Mrpl37 Mrpl38 Mrpl39 Mrpl4 Mrpl40 Mrpl41 Mrpl42 Mrpl43 Mrpl44 Mrpl45
Mrpl46 Mrpl47 Mrpl48 Mrpl49 Mrpl50 Mrpl51 Mrpl52 Mrpl53 Mrpl54 Mrpl55 Mrpl57 Mrpl58 Mrpl9 Mrps10 Mrps11 Mrps12 Mrps14 Mrps15 Mrps16 Mrps17 Mrps18a Mrps18b Mrps18c Mrps2 Mrps21
Mrps22 Mrps23 Mrps24 Mrps25 Mrps26 Mrps27 Mrps28 Mrps30 Mrps31 Mrps33 Mrps34 Mrps35 Mrps5 Mrps6 Mrps7 Mrps9 Mrrf Mrs2 Mrtfa Mrtfb Mrto4 Ms4a12 Ms4a15 Ms4a18 Ms4a19
Ms4a20 Ms4a3 Ms4a4c Ms4a4d Ms4a6b Ms4a6c Ms4a6d Ms4a7 Ms4a8a Msantd1 Msantd2 Msantd3 Msantd4 Msc Msgn1 Msh2 Msh3 Msh4 Msh5 Msh6 Msi1 Msi2 Msl1 Msl2 Msl3
Msl3l2 Msln Mslnl Msmb Msmo1 Msmp Msn Msr1 Msra Msrb1 Msrb2 Msrb3 Mst1 Mst1r Msto1 Msx1 Msx2 Msx3 Mt-Cyb Mt1 Mt2 Mt3 Mt4 Mta1 Mta2
Mta3 Mtap Mtarc1 Mtarc2 Mtbp Mtch1 Mtch2 Mtcl1 Mtcl2 Mtcl3 Mtco1 Mtco2 Mtcp1 Mtdh Mterf1a Mterf1b Mterf2 Mterf3 Mterf4 Mtf1 Mtf2 Mtfmt Mtfp1 Mtfr1 Mtfr1l
Mtfr2 Mtg1 Mtg2 Mthfd1 Mthfd1l Mthfd2 Mthfd2l Mthfr Mthfs Mthfsd Mthfsl Mtif2 Mtif3 Mtln Mtm1 Mtmr1 Mtmr10 Mtmr11 Mtmr12 Mtmr14 Mtmr2 Mtmr3 Mtmr4 Mtmr6 Mtmr7
Mtmr9 Mtnap1 Mtnd1 Mtnd2 Mtnd3 Mtnd4 Mtnd4l Mtnd5 Mtnd6 Mtnr1a Mtnr1b Mto1 Mtor Mtpap Mtpn Mtr Mtres1 Mtrex Mtrf1l Mtrr Mtss1 Mtss2 Mttp Mturn Mtus1
Mtus2 Mtx1 Mtx2 Mtx3 Muc1 Muc13 Muc17 Muc19 Muc2 Muc20 Muc3a Muc4 Muc5ac Muc5b Muc6 Mucl3 Mul1 Mus81 Mustn1 Mutyh Mvb12a Mvb12b Mvd Mvk Mvp
Mx1 Mx2 Mxd1 Mxd3 Mxd4 Mxi1 Mxra7 Mxra8 Myadm Myadml2 Myb Mybbp1a Mybl2 Mybpc1 Mybpc2 Mybph Mybphl Myc Mycbp Mycbp2 Mycl Mycn Myd88 Mydgf Myef2
Myg1 Myh1 Myh10 Myh11 Myh13 Myh14 Myh2 Myh3 Myh4 Myh7 Myh7b Myh9 Myl1 Myl10 Myl12a Myl12b Myl2 Myl3 Myl4 Myl6 Myl6b Myl9 Mylip Mylk Mylk2
Mylk3 Mylk4 Mylpf Mymk Mymx Mynn Myo10 Myo15a Myo15b Myo18a Myo18b Myo19 Myo1a Myo1b Myo1c Myo1d Myo1e Myo1f Myo1g Myo1h Myo3a Myo5a Myo5b Myo5c Myo6
Myo7a Myo9a Myo9b Myocd Myocos Myof Myog Myom1 Myom2 Myom3 Myorg Myoz2 Myoz3 Mypn Mypop Myrf Myrfl Myrip Mysm1 Myt1 Myt1l Myzap Mzf1 Mzt1 Mzt2
N4bp1 N4bp2 N4bp2l1 N4bp2l2 N4bp3 Naa10 Naa12 Naa15 Naa16 Naa20 Naa25 Naa30 Naa35 Naa38 Naa40 Naa50 Naa60 Naa80 Naaa Naalad2 Naaladl1 Naaladl2 Nab1 Nab2 Nabp1
Nabp2 Naca Nacad Nacc1 Nacc2 Nadk Nadk2 Nadsyn1 Nae1 Naf1 Naga Nagk Naglu Nagpa Nags Naif1 Naip2 Naip5 Naip6 Nalcn Nalf1 Nalf2 Nampt Nanog Nanos1
Nanp Nans Nap1l1 Nap1l2 Nap1l4 Nap1l5 Napa Napb Napepld Napg Naprt Napsa Narf Nars1 Nars2 Nasp Nat1 Nat10 Nat14 Nat2 Nat3 Nat8 Nat8f1 Nat8f4 Nat8l
Nat9 Natd1 Nav1 Nav2 Nav3 Naxd Naxe Nbas Nbdy Nbea Nbeal1 Nbeal2 Nbl1 Nbn Nbr1 Ncald Ncam1 Ncam2 Ncan Ncapd2 Ncapg Ncapg2 Ncaph Ncaph2 Ncbp1
Ncbp2 Ncbp2as2 Ncbp3 Nccrp1 Ncdn Nceh1 Ncf1 Ncf2 Ncf4 Nck1 Nck2 Nckap1 Nckap1l Nckap5 Nckap5l Nckipsd Ncln Ncmap Ncoa1 Ncoa2 Ncoa4 Ncoa5 Ncoa6 Ncoa7 Ncor2
Ncs1 Ncstn Ndc1 Ndc80 Nde1 Ndel1 Ndfip1 Ndfip2 Ndn Ndnf Ndor1 Ndrg1 Ndrg2 Ndrg3 Ndrg4 Ndst1 Ndst3 Ndst4 Ndufa1 Ndufa10 Ndufa11 Ndufa12 Ndufa13 Ndufa2 Ndufa3
Ndufa5 Ndufa6 Ndufa7 Ndufa8 Ndufa9 Ndufab1 Ndufaf1 Ndufaf2 Ndufaf3 Ndufaf4 Ndufaf5 Ndufaf6 Ndufaf7 Ndufaf8 Ndufb10 Ndufb11 Ndufb11b Ndufb2 Ndufb3 Ndufb4 Ndufb5 Ndufb6 Ndufb7 Ndufb8 Ndufb9
Ndufc1 Ndufc2 Ndufs1 Ndufs2 Ndufs3 Ndufs4 Ndufs5 Ndufs6 Ndufs7 Ndufs8 Ndufv1 Ndufv2 Ndufv3 Neb Nebl Necab1 Necab2 Necab3 Necap1 Necap2 Nectin1 Nectin2 Nectin3 Nectin4 Nedd1
Nedd4 Nedd4l Nedd8 Nedd9 Nefh Nefl Nefm Negr1 Neil1 Neil2 Neil3 Nek1 Nek10 Nek11 Nek2 Nek3 Nek4 Nek5 Nek6 Nek7 Nek8 Nek9 Nelfa Nelfb Nelfcd
Nelfe Nell1 Nell2 Nemf Nemp1 Nemp2 Nenf Nes Net1 Neto1 Neu1 Neu2 Neu3 Neurl1a Neurl1b Neurl2 Neurl3 Neurl4 Neurod1 Neurod2 Neurod4 Neurod6 Neurog1 Neurog3 Nexmif
Nexn Nf1 Nf2 Nfam1 Nfasc Nfat5 Nfatc2 Nfatc2ip Nfatc3 Nfatc4 Nfe2l1 Nfe2l2 Nfe2l3 Nfia Nfib Nfic Nfil3 Nfix Nfkb1 Nfkb2 Nfkbia Nfkbib Nfkbid Nfkbie Nfkbil1
Nfkbiz Nfrkb Nfs1 Nfu1 Nfx1 Nfxl1 Nfya Nfyb Nfyc Ngb Ngdn Ngef Ngf Ngly1 Ngp Ngrn Nhej1 Nherf1 Nherf2 Nhlh1 Nhlrc1 Nhlrc2 Nhlrc3 Nhlrc4 Nhp2
Nhs Nhsl1 Nhsl2 Niban1 Niban2 Niban3 Nicn1 Nicol1 Nid2 Nif3l1 Nifk Nim1k Nin Ninj1 Ninj2 Ninl Nip7 Nipa1 Nipa2 Nipal1 Nipal2 Nipal3 Nipal4 Nipbl Nipsnap1
Nipsnap2 Nipsnap3a Nipsnap3b Nisch Nit1 Nit2 Nkain1 Nkain2 Nkain3 Nkain4 Nkap Nkapd1 Nkapl Nkd1 Nkd2 Nkg7 Nkiras1 Nkiras2 Nkpd1 Nkrf Nktr Nkx1-1 Nkx1-2 Nkx2-1 Nkx2-2
Nkx2-3 Nkx2-5 Nkx2-9 Nkx3-1 Nkx3-2 Nkx6-2 Nkx6-3 Nle1 Nlgn1 Nlgn2 Nlgn3 Nlk Nln Nlrc3 Nlrc4 Nlrc5 Nlrp10 Nlrp12 Nlrp1a Nlrp1b Nlrp3 Nlrp4a Nlrp4b Nlrp4e Nlrp4f
Nlrp6 Nlrx1 Nmb Nmbr Nmd3 Nme1 Nme2 Nme3 Nme4 Nme5 Nme6 Nme7 Nme8 Nme9 Nmi Nmnat1 Nmnat2 Nmnat3 Nmral1 Nmrk1 Nmrk2 Nms Nmt1 Nmt2 Nmu
Nmur2 Nnat Nnmt Nnt Noa1 Noazfp Nob1 Nobox Noc2l Noc3l Noc4l Noct Nod1 Nod2 Nodal Nog Nol10 Nol11 Nol12 Nol3 Nol4 Nol4l Nol6 Nol7 Nol8
Nol9 Nolc1 Nom1 Nomo1 Nono Nop10 Nop14 Nop16 Nop2 Nop53 Nop56 Nop58 Nop9 Nopchap1 Nos1 Nos1ap Nos2 Nos3 Nosip Nostrin Notch1 Notch3 Notch4 Noto Notum
Nova1 Nova2 Nox3 Nox4 Noxa1 Noxo1 Npas1 Npas2 Npas4 Npat Npb Npbwr1 Npc1 Npc2 Npcd Npdc1 Npepl1 Npepps Npff Npffr1 Npffr2 Nphp1 Nphp3 Nphp4 Nphs1
Nphs2 Npl Nploc4 Npm1 Npm2 Npm3 Npnt Nppa Nppb Nppc Npr1 Npr2 Npr3 Nprl2 Nprl3 Npsr1 Nptn Nptx1 Nptx2 Nptxr Npw Npy Npy1r Npy2r Npy4r
Npy5r Npy6r Nqo1 Nqo2 Nr0b2 Nr1d1 Nr1d2 Nr1h2 Nr1h3 Nr1h4 Nr1i2 Nr1i3 Nr2c1 Nr2c2 Nr2c2ap Nr2e1 Nr2e3 Nr2f1 Nr2f2 Nr2f6 Nr3c2 Nr4a1 Nr4a2 Nr4a3 Nr5a1
Nr5a2 Nr6a1 Nradd Nrap Nrarp Nras Nrbf2 Nrbp1 Nrbp2 Nrcam Nrdc Nrde2 Nrep Nrf1 Nrg1 Nrg2 Nrg3 Nrg4 Nrgn Nrip1 Nrip2 Nrip3 Nrk Nrm Nrn1
Nrn1l Nrp1 Nrp2 Nrros Nrsn2 Nrtn Nrxn1 Nrxn2 Nrxn3 Nsa2 Nscme3l Nsd1 Nsd2 Nsd3 Nsdhl Nsf Nsfl1c Nsg1 Nsg2 Nsl1 Nsmaf Nsmce1 Nsmce2 Nsmce3 Nsmce4a
Nsmf Nsrp1 Nsun2 Nsun3 Nsun4 Nsun5 Nsun6 Nsun7 Nt5c Nt5c1a Nt5c2 Nt5c3 Nt5c3b Nt5dc1 Nt5dc2 Nt5dc3 Nt5e Nt5el Nt5m Ntan1 Ntaq1 Ntf3 Ntf5 Nthl1 Ntm
Ntmt1 Ntn1 Ntn3 Ntn4 Ntn5 Ntng1 Ntng2 Ntpcr Ntrk1 Ntrk2 Ntrk3 Ntsr1 Ntsr2 Nuak1 Nuak2 Nub1 Nubp1 Nubp2 Nubpl Nucb1 Nucb2 Nucks1 Nucleolin Nudc Nudcd1
Nudcd2 Nudcd3 Nudt1 Nudt12 Nudt13 Nudt14 Nudt16 Nudt16l1 Nudt17 Nudt18 Nudt19 Nudt2 Nudt21 Nudt22 Nudt3 Nudt4 Nudt5 Nudt6 Nudt7 Nudt8 Nudt9 Nuf2 Nufip1 Nufip2 Nuggc
Numa1 Numb Numbl Nup107 Nup133 Nup153 Nup155 Nup160 Nup188 Nup205 Nup210 Nup210l Nup214 Nup35 Nup37 Nup42 Nup43 Nup50 Nup50l Nup54 Nup58 Nup62cl Nup85 Nup88 Nup93
Nupr1 Nupr2 Nus1 Nusap1 Nutf2 Nutm1 Nvl Nwd1 Nwd2 Nxf1 Nxf2 Nxn Nxnl1 Nxnl2 Nxpe2 Nxpe3 Nxpe5 Nxph1 Nxph2 Nxph3 Nxph4 Nxt1 Nxt2 Nyap1 Nyap2
Nynrin Oacyl Oaf Oard1 Oas1a Oas1b Oas1c Oas1d Oas1e Oas1f Oas1g Oas2 Oas3 Oasl1 Oasl2 Oat Oaz1 Oaz2 Oaz3 Obi1 Obox5 Obox7 Obox8 Obscn Obsl1
Oc90 Ocel1 Ociad1 Ociad2 Ocln Ocm Ocrl Ocstamp Odad1 Odad2 Odad3 Odad4 Odc1 Odf2 Odf2l Odf4 Odr4 Ofcc1 Ofd1 Oga Ogdh Ogdhl Ogfod1 Ogfod2 Ogfod3
Ogfr Ogfrl1 Ogg1 Ogn Ogt Oip5 Oit3 Ola1 Olah Olfm1 Olfm2 Olfm3 Olfm4 Olfm5 Olfml1 Olfml2a Olfml2b Olfml3 Olfr301 Olig1 Olig2 Olr1 Oma1 Omd Omg
Omp Omt2a Omt2b Onecut1 Onecut2 Onecut3 Ooep Opa1 Opa3 Opcml Ophn1 Oplah Opn1mw Opn1sw Opn3 Oprd1 Oprk1 Oprl1 Oprm1 Optc Optn Or10a3m Or10aa1 Or10aa3 Or10ac1
Or10ad1b Or10ag2 Or10ah1-ps1 Or10ak11 Or10ak14 Or10ak16 Or10ak9 Or10al7 Or10am5 Or10c1 Or10d3 Or10g1 Or10g6 Or10j5 Or10p1 Or10p22 Or10s1 Or11a4 Or11l3 Or11m3 Or12d13 Or12j3 Or12k7 Or13a24 Or13ae2
Or13c7c Or13c7d Or13d1 Or13e8 Or13g1 Or13j1 Or13n4 Or14a259 Or14j9 Or1ab2 Or1e1 Or1e1f Or1e30 Or1l4 Or1x2 Or1x6 Or2at4 Or2b11 Or2bd2 Or2c1 Or2h1 Or2h2 Or2h2b Or2r11 Or2t43
Or2t44 Or2t45 Or2v1 Or2v2 Or2w1 Or2w2 Or2w25 Or2y11 Or2y15 Or2y6 Or2y8 Or3a1b Or3a1d Or4a47 Or4a67 Or4b12 Or4c3 Or4c3d Or4c52 Or4f56 Or4z4 Or51a39 Or51ac3 Or51ai2 Or51f23
Or51g2 Or51h5 Or51i2 Or51r1 Or52b3 Or52d3 Or52e5 Or52l1 Or52p2 Or52w1 Or56a41 Or5a3 Or5af1 Or5al1 Or5au1 Or5b101 Or5b109 Or5b12b Or5b21 Or5d36 Or5m13 Or5m3 Or5m9 Or6b2b Or6b3
Or6c2b Or6c3 Or6c35 Or6c38 Or6c69b Or6c76 Or6d12 Or6d13 Or6e1 Or6f2 Or6z6 Or7d11 Or7g35 Or8b4 Or8b46 Or8b50 Or8b8 Or8b9 Or8g2 Or8s10 Or8s2 Or8s5 Or8s8 Or8u8 Or9a4
Or9a7 Or9g19 Or9g20 Or9g4 Or9s13 Or9s14 Or9s27 Orai1 Orai2 Orai3 Orc1 Orc2 Orc3 Orc4 Orc5 Orc6 Orm1 Orm2 Orm3 Ormdl1 Ormdl2 Ormdl3 Os9 Osbp Osbp2
Osbpl10 Osbpl11 Osbpl1a Osbpl2 Osbpl3 Osbpl5 Osbpl6 Osbpl7 Osbpl8 Osbpl9 Oscar Oscp1 Oser1 Osgep Osgepl1 Osgin1 Osgin2 Osm Osmr Osr1 Osr2 Ost4 Ostf1 Ostm1 Otoa
Otof Otog Otop1 Otop2 Otop3 Otos Otp Otub1 Otub2 Otud1 Otud3 Otud4 Otud5 Otud6a Otud6b Otud7a Otud7b Otulin Otulinl Otx1 Ovca2 Ovch2 Ovgp1 Ovol1 Ovol2
Oxa1l Oxct1 Oxct2a Oxct2b Oxld1 Oxnad1 Oxr1 Oxsm Oxsr1 Oxtr P2rx1 P2rx2 P2rx3 P2rx4 P2rx5 P2rx6 P2rx7 P2ry1 P2ry10 P2ry10b P2ry12 P2ry13 P2ry14 P2ry2 P2ry6
P3h1 P3h2 P3h3 P3h4 P3r3urf P4ha1 P4ha2 P4ha3 P4hb P4htm Pa2g4 Pabir1 Pabir2 Pabpc1 Pabpc1l Pabpc2 Pabpc4 Pabpc4l Pabpc5 Pabpc6 Pabpn1 Pacc1 Pacrg Pacrgl Pacs1
Pacs2 Pacsin1 Pacsin2 Pacsin3 Padi1 Padi2 Padi3 Padi4 Padi6 Paf1 Pafah1b1 Pafah1b2 Pafah1b3 Pafah2 Pag1 Pagr1a Pagr1b Paics Paip1 Paip2 Paip2b Pak1 Pak1ip1 Pak2 Pak3
